Organism: Macaca mulatta
Source: Gene Ontology annotations
Aspect: biological process
Evidence codes: IEA electronic annotation

Genes annotated directly: involved in, IEA (10):
- CARMIL2 (capping protein regulator and myosin 1 linker 2)
- CLASP1 (cytoplasmic linker associated protein 1)
- CLASP2 (cytoplasmic linker associated protein 2)
- FSCN1 (fascin actin-bundling protein 1)
- IL6 (interleukin 6)
- MELTF (melanotransferrin)
- PDPN (podoplanin)
- PLAU (plasminogen activator, urokinase)
- PLAUR (plasminogen activator, urokinase receptor)
- TGFB2 (transforming growth factor beta 2)

GO term: positive regulation of extracellular matrix disassembly
Any process that increases the rate, frequency or extent of extracellular matrix disassembly. Extracellular matrix disassembly is a process that results in the breakdown of the extracellular matrix.
Identifier: GO:0090091
Parent terms: is a regulation of extracellular matrix disassembly; is a positive regulation of extracellular matrix organization
Regulates: positively regulates extracellular matrix disassembly
